rara
Homo sapiens, Harmonizome dataset GeneRIF Biological Term Annotations

retinoic acid receptor, alpha. This gene represents a nuclear retinoic acid receptor. The encoded protein, retinoic acid receptor alpha, regulates transcription in a ligand-dependent manner. This gene has been implicated in regulation of development, differentiation, apoptosis, granulopoeisis, and transcription of clock genes. Translocations between this locus and several other loci have been associated with acute promyelocytic leukemia. Alternatively spliced transcript variants have been found for this locus.[provided by RefSeq, Sep 2010] (NCBI Entrez Gene Database, 5914)

Set type: biological term
Association: gene-biological term associations from literature-supported statements describing functions of genes
Measurement: association by literature curation

Genes (16):
- NSD1 (nuclear receptor binding SET domain protein 1)
- SUMO1 (small ubiquitin like modifier 1)
- NR2F2 (nuclear receptor subfamily 2 group F member 2)
- RARG (retinoic acid receptor gamma)
- RARA (retinoic acid receptor alpha)
- MYC (MYC proto-oncogene, bHLH transcription factor)
- RXRA (retinoid X receptor alpha)
- RARB (retinoic acid receptor beta)
- TNFRSF10A (TNF receptor superfamily member 10a)
- TOP2B (DNA topoisomerase II beta)
- TRIM5 (tripartite motif containing 5)
- MALL (mal, T cell differentiation protein like)
- PML (PML nuclear body scaffold)
- TLR3 (toll like receptor 3)
- RIGI (RNA sensor RIG-I)
- BCOR (BCL6 corepressor)
